ATP5F1E (Homo sapiens): relations recorded in curated interaction databases

ATP5F1E interacts with AGTRAP (IntAct/BioGRID) [PMID 32296183]; AIFM1 (IntAct/BioGRID) [PMID 29568061]; APOOL (BioGRID) [PMID 27499296]; ATL3 (BioGRID) [PMID 26496610]; ATP5F1A (BioGRID) [PMID 27499296, 35831314]; ATP5F1B (BioGRID) [PMID 35831314]; ATP5F1C (IntAct/BioGRID) [PMID 30021884]; ATP5F1D (IntAct/BioGRID) [PMID 26344197, 28514442, 32296183, 33961781]; ATP5IF1 (BioGRID) [PMID 35831314]; ATP5ME (BioGRID) [PMID 26344197]; ATP5PF (BioGRID) [PMID 26344197]; BLK (IntAct/BioGRID) [PMID 25852190]; C15orf48 (BioGRID) [PMID 27499296]; CAV2 (IntAct/BioGRID) [PMID 31980649]; CISD3 (BioGRID) [PMID 27499296]; COQ2 (BioGRID) [PMID 27499296]; COQ6 (BioGRID) [PMID 27499296]; COQ7 (BioGRID) [PMID 27499296]; COQ8B (BioGRID) [PMID 27499296]; COQ9 (BioGRID) [PMID 27499296]; CTDSPL2 (BioGRID) [PMID 26496610]; CYP17A1 (IntAct/BioGRID) [PMID 21988832]; DHRS4 (BioGRID) [PMID 27499296]; FMC1 (BioGRID) [PMID 27499296]; GATD3 (BioGRID) [PMID 27499296].
ATP5F1E interacts with HINT2 (BioGRID) [PMID 32877691]; HSPA8 (BioGRID) [PMID 32687490]; LIMK2 (IntAct/BioGRID) [PMID 30021884]; MAX (BIND) [PMID 12808131]; MCCC2 (BioGRID) [PMID 27499296]; MTRES1 (BioGRID) [PMID 27499296]; MYC (BIND) [PMID 12808131]; NDUFA4 (BioGRID) [PMID 27499296]; NDUFAF4 (BioGRID) [PMID 27499296]; NDUFAF5 (BioGRID) [PMID 27499296]; NDUFAF8 (BioGRID) [PMID 27499296]; NME4 (BioGRID) [PMID 27499296]; OCIAD1 (BioGRID) [PMID 27499296]; OXCT2 (BioGRID) [PMID 27499296]; P2RY6 (IntAct/BioGRID) [PMID 30833792]; POMK (IntAct/BioGRID) [PMID 32707033]; PPM1B (BioGRID) [PMID 37506885]; PTPMT1 (BioGRID) [PMID 27499296]; SLC33A1 (BioGRID) [PMID 26496610]; SLC36A1 (IntAct) [PMID 25561175]; SLC38A1 (IntAct) [PMID 25561175]; SLC38A2 (IntAct) [PMID 25561175]; SSBP1 (BioGRID) [PMID 32877691]; TAF1 (BIND) [PMID 12808131]; TES (BioGRID) [PMID 28378594].
ATP5F1E interacts with TMEM63B (BioGRID) [PMID 26496610]; TRUB2 (BioGRID) [PMID 32877691]; UBE2N (IntAct/BioGRID) [PMID 27173435]; ULK1 (IntAct/BioGRID) [PMID 32707033]; UNC93B1 (IntAct/BioGRID) [PMID 30833792]; WEE1 (BioGRID) [PMID 36736316].
ATP5F1E is in a complex with ATP5F1A (IntAct/CORUM) [PMID 12110673, 14681455, 25938092, 26297831]; ATP5F1B (IntAct/CORUM) [PMID 12110673, 14681455, 25938092, 26297831]; ATP5F1C (IntAct/CORUM) [PMID 12110673, 14681455, 25938092, 26297831]; ATP5F1D (IntAct/CORUM) [PMID 12110673, 14681455, 25938092, 26297831]; ATP5F1EP2 (IntAct) [PMID 14681455, 25938092, 26297831]; ATP5IF1 (CORUM) [PMID 12110673]; ATP5MC1 (IntAct/CORUM) [PMID 12110673, 14681455, 25938092, 26297831]; ATP5MC2 (IntAct) [PMID 14681455, 25938092, 26297831]; ATP5MC3 (IntAct) [PMID 14681455, 25938092, 26297831]; ATP5ME (IntAct/CORUM) [PMID 12110673, 14681455, 25938092, 26297831]; ATP5MF (IntAct/CORUM) [PMID 12110673, 14681455, 25938092, 26297831]; ATP5MG (IntAct/CORUM) [PMID 12110673, 14681455, 25938092, 26297831]; ATP5MGL (IntAct) [PMID 14681455, 25938092, 26297831]; ATP5MJ (IntAct) [PMID 14681455, 25938092, 26297831]; ATP5MK (IntAct) [PMID 14681455, 25938092, 26297831]; ATP5PB (IntAct/CORUM) [PMID 12110673, 14681455, 25938092, 26297831]; ATP5PD (IntAct/CORUM) [PMID 12110673, 14681455, 25938092, 26297831]; ATP5PF (IntAct/CORUM) [PMID 12110673, 14681455, 25938092, 26297831]; ATP5PO (IntAct/CORUM) [PMID 12110673, 14681455, 25938092, 26297831]; MT-ATP6 (IntAct/CORUM) [PMID 12110673, 14681455, 25938092, 26297831]; MT-ATP8 (IntAct/CORUM) [PMID 12110673, 14681455, 25938092, 26297831].